# myeloid dendritic cell activation (GO:0001773)

Organism: Homo sapiens
Source: miEAA, GO Annotations indirect mature

microRNAs (203):
hsa-let-7a-2-3p, hsa-miR-670-3p, hsa-miR-4469, hsa-miR-4673, hsa-miR-6809-5p, hsa-miR-557, hsa-miR-1200, hsa-miR-1248, hsa-miR-106a-3p, hsa-miR-518a-5p, hsa-miR-191-3p, hsa-miR-1247-3p, hsa-miR-1225-3p, hsa-miR-548am-3p, hsa-miR-181d-5p, hsa-miR-17-3p, hsa-miR-6829-3p, hsa-miR-520d-3p, hsa-miR-595, hsa-miR-1233-3p, hsa-miR-548aw, hsa-let-7g-3p, hsa-miR-150-5p, hsa-miR-6765-5p, hsa-miR-205-5p,
hsa-miR-1237-3p, hsa-miR-571, hsa-miR-1183, hsa-miR-186-3p, hsa-miR-193b-3p, hsa-miR-548av-3p, hsa-miR-6727-3p, hsa-miR-3152-3p, hsa-let-7g-5p, hsa-miR-485-5p, hsa-miR-302b-5p, hsa-miR-124-3p, hsa-miR-6890-3p, hsa-miR-6764-5p, hsa-miR-526b-3p, hsa-miR-324-3p, hsa-miR-4744, hsa-miR-302b-3p, hsa-miR-520e-3p, hsa-miR-6892-3p, hsa-miR-548u, hsa-miR-5000-3p, hsa-miR-302e, hsa-miR-6744-3p, hsa-miR-4433b-3p,
hsa-miR-548aq-3p, hsa-miR-648, hsa-miR-1976, hsa-miR-373-3p, hsa-miR-148a-3p, hsa-miR-6881-3p, hsa-miR-642b-3p, hsa-miR-519d-3p, hsa-miR-193a-3p, hsa-miR-122-3p, hsa-miR-4460, hsa-miR-4275, hsa-miR-548f-3p, hsa-let-7e-5p, hsa-miR-8084, hsa-miR-6894-5p, hsa-miR-4731-5p, hsa-miR-129-5p, hsa-miR-548az-3p, hsa-miR-507, hsa-miR-4645-5p, hsa-miR-106a-5p, hsa-miR-21-5p, hsa-miR-4682, hsa-miR-1179,
hsa-miR-4742-5p, hsa-miR-619-5p, hsa-miR-6790-3p, hsa-miR-212-5p, hsa-miR-6778-3p, hsa-miR-1281, hsa-miR-4733-3p, hsa-miR-891b, hsa-miR-548ar-3p, hsa-miR-26b-5p, hsa-miR-6870-3p, hsa-miR-4757-5p, hsa-miR-3652, hsa-miR-302c-3p, hsa-miR-5089-5p, hsa-miR-6868-3p, hsa-miR-1236-3p, hsa-miR-4707-3p, hsa-miR-3975, hsa-miR-1251-3p, hsa-miR-548a-3p, hsa-miR-153-3p, hsa-miR-3177-5p, hsa-miR-6791-3p, hsa-miR-6506-5p,
hsa-miR-302d-5p, hsa-miR-6741-3p, hsa-miR-219a-1-3p, hsa-miR-766-5p, hsa-miR-548ah-3p, hsa-miR-141-5p, hsa-miR-676-5p, hsa-miR-7161-5p, hsa-let-7b-5p, hsa-miR-106b-5p, hsa-miR-193b-5p, hsa-miR-4252, hsa-miR-374c-3p, hsa-miR-7154-3p, hsa-miR-6821-3p, hsa-miR-544b, hsa-miR-142-3p, hsa-miR-4793-5p, hsa-miR-6499-3p, hsa-miR-22-3p, hsa-miR-4638-5p, hsa-miR-328-3p, hsa-miR-1911-3p, hsa-miR-548aj-3p, hsa-miR-5589-5p,
hsa-miR-4324, hsa-miR-5193, hsa-miR-3677-5p, hsa-miR-3188, hsa-miR-3174, hsa-miR-642a-5p, hsa-miR-452-3p, hsa-miR-4798-5p, hsa-miR-6792-3p, hsa-miR-527, hsa-miR-520h, hsa-miR-18a-3p, hsa-miR-548x-3p, hsa-miR-4430, hsa-miR-4727-3p, hsa-miR-512-3p, hsa-miR-6807-5p, hsa-miR-4509, hsa-miR-6747-3p, hsa-miR-200a-3p, hsa-miR-4772-3p, hsa-miR-181b-5p, hsa-miR-548j-3p, hsa-miR-6753-5p, hsa-miR-34a-5p,
hsa-miR-4778-3p, hsa-miR-1304-5p, hsa-miR-93-5p, hsa-miR-372-3p, hsa-miR-2467-5p, hsa-miR-520c-3p, hsa-miR-20b-5p, hsa-miR-548ae-3p, hsa-miR-765, hsa-miR-6878-3p, hsa-miR-652-3p, hsa-miR-1915-3p, hsa-miR-302a-3p, hsa-miR-6884-5p, hsa-miR-4424, hsa-miR-1307-3p, hsa-miR-4668-5p, hsa-miR-320a-3p, hsa-miR-100-5p, hsa-miR-6798-5p, hsa-miR-642a-3p, hsa-miR-92a-3p, hsa-miR-660-3p, hsa-miR-2276-5p, hsa-miR-4284,
hsa-miR-1913, hsa-miR-548e-3p, hsa-miR-1304-3p, hsa-miR-4722-3p, hsa-miR-148b-3p, hsa-miR-4485-5p, hsa-miR-20a-5p, hsa-miR-6891-3p, hsa-miR-450b-5p, hsa-miR-302d-3p, hsa-miR-4753-5p, hsa-miR-520a-3p, hsa-miR-877-3p, hsa-miR-520g-3p, hsa-miR-218-5p, hsa-miR-17-5p, hsa-miR-3922-5p, hsa-miR-561-5p, hsa-miR-6749-3p, hsa-miR-4699-3p, hsa-miR-520b-3p, hsa-miR-5196-3p, hsa-miR-4691-5p, hsa-miR-6515-3p, hsa-miR-4436a,
hsa-miR-6072, hsa-miR-3135b, hsa-miR-3680-3p
